peroxisome signal sequence receptor activity
Candida albicans SC5314, Gene Ontology annotations

Binding to a peroxisomal targeting sequence, a short stretch of amino acids found in a protein that acts as a signal to localize the protein to the peroxisome.

Identifier: GO:0000268
Synonyms: PTS receptor
Parent terms: is a signal sequence receptor activity
Aspect: molecular function
Evidence codes: IBA biological aspect of ancestor; ISO sequence orthology

Genes annotated directly (4):
- PEX7 (Pex7p): enables, ISO PMID:16978390; IBA
- PEX5 (Pex5p): enables, ISO PMID:16978390; IBA
- CAALFM_C602020CA (uncharacterized protein): enables, IBA
- PEX19 (Pex19p): enables, ISO PMID:16978390; IBA
